Gene list: CTB-1
Species: Homo sapiens
Database: Harmonizome dataset COSMIC Cell Line Gene Mutation Profiles
Description: A immortal human cell line cell that has the characteristics: Fas-antigen expressing. Ligation with anti-Fas mAb does not induce apoptosis. (Cell Line Ontology, CLO_0050077)
Set type: cell line
Association: gene-cell line associations by mutation of gene in cell line
Measurement: gene mutation by data aggregation

Genes (688):
BTG1, PIM1, DNA2, HVCN1, ADGRG4, TET2, YIF1A, GEMIN5, MYH7B, HRNR, SFR1, CARD11, SLCO1B7, PLCZ1, FOCAD, PRAMEF1, CIAO3, GAPT, NEK11, GOT1L1, LIG4, CNTROB, OR8B3, ANAPC10, ROBO2,
SPECC1, FRMD6, PCDHA1, CPNE9, GRHPR, KIAA1549, BLTP2, ADSS2, EEF1B2, SNX4, ZNF608, RBBP9, CIT, ZNF678, BCORL1, ZNF70, MAN1B1, TRAPPC6B, DNAH17, MTMR1, DACT1, SLC4A3, H2AC7, SNX27, KCNK1,
PRKD1, TLCD5, RPL35, RENBP, VWDE, FBXW7, ZFYVE26, COX15, MEMO1P1, ADCY9, CEP290, ATF2, FAF1, PRRC2C, LILRB1, OBSL1, ANKRD18B, ALDH1L1, PRDM9, KATNB1, ZDHHC7, DHTKD1, TEX13A, NR1D1, VCL,
TAC4, PLSCR5, BMS1, UBE2J2, POP1, ZEB2, DPYSL4, GRM6, LINC00544, UBE2NL, ZNF845, TWF1, SSX5, UBE2W, GLT8D2, SLITRK3, UMOD, OR5B12, TP53BP1, HMOX1, SLAMF1, MUC4, PPFIA1, ARHGAP42, SYT14,
OLFML1, ANTXR2, S1PR2, OBSCN, LAX1, MBD1, OR6N2, PSMB4, SPATA18, TRIM8, MGAT3, MYADM, ITPKB, CHPT1, OCSTAMP, ZFYVE28, BSCL2, ADAM33, RABL3, MAP3K8, DTX1, ALDH3B2, ITPKC, CD93, FAM151A,
LCE1F, BMAL2, NDUFC1, TUBA3E, CCDC66, ZFC3H1, HAPLN3, PCDH17, TTN, SLC6A11, PTCH2, GARRE1, KRT33A, FCGR2A, MCF2, OR5AR1, LDB3, RNASEL, EXTL2, HEATR1, TAF6L, TNIP1, SRRT, LRP1B, SI,
SLC2A11, ABCA4, DGKI, GPR137B, FLT4, NCR2, SLC22A3, SYNM, GAGE2D, WWP2, OR4K1, OSCP1, BROX, TRPM8, LPIN3, BTNL8, SAMD11, CHN2, SMARCA5, STAT3, IGSF8, PKD1, MOGAT1, ELP1, UACA,
LRRC10, PAFAH2, ZNF101, SLC25A42, GBA1, TARS2, TOPBP1, RBM28, ZNF92, MYLK, LIF, H2AC20, TFR2, RC3H2, CNTN2, ADGRL2, ST18, CD70, ACOT4, KIRREL1, TDP1, KDM3A, KLK14, STAB2, IL18BP,
PLOD1, MSH6, KLHL33, HSPG2, LBP, MAPK4, RIN3, SLITRK5, DOT1L, ZNF267, TGM6, OR8B2, ROBO3, PYCARD, SLC47A1, OR2T6, DNAH1, CENPB, PCDHB8, ASTN2, KCNC3, TPO, ZFP69, CELSR1, MEFV,
WDR53, ARHGEF37, SHROOM2, WDR59, HOOK2, KCNIP1, RIMBP2, ADGRF3, RAPGEF5, SLC13A1, ANAPC4, IKBIP, TENM2, DCBLD2, OTOG, WNT16, PCDHB5, CDC50B, FCGR1A, SACK1H, CFD, ANKAR, CSMD3, PLEKHH2, TMEM132A,
OR2D3, MUC3B, NIPAL3, ASPDH, LRPPRC, DNAH9, ZNF208, RNF220, OR5D13, SYNE1, CNTLN, SCARB2, RAD50, GALNT13, EPM2AIP1, CROT, PLCE1, KMT2A, AMDHD2, FLG, HSPA2, SHCBP1L, ADAMTS14, VWA2, TFEB,
ZNF516, ZNF605, PIK3CG, ACTG1, TBL1XR1, RANBP3, LRRN2, ZNF324, MIOX, DSEL, ARHGEF10L, DSCAM, RTTN, BCLAF1, CUBN, WDR35, FAT1, MUC12, RBP3, BTK, NPHS1, APBA2, CAPN14, REV1, FPR1,
UVSSA, EVC2, POR, ABCD1, ATXN3, HELB, PPM1H, LILRA6, MAST4, KMT5B, ATP11C, MTCL1, MPG, H2BC7, ARHGAP31, APBA1, PELP1, HNRNPU, SCNN1B, CHRM2, CCDC122, MAGI1, DLG5, CEMIP2, STIM2,
LAMB4, MN1, CCT5, TLE6, TDG, ADAMTSL1, ENTPD3, IL16, FMN2, CTNNA3, TCTN2, FREM1, RNF123, SPATA20, EVC, KMT2D, TRPM5, GBP2, KIF17, HLA-C, POMT2, MAP3K6, PLEKHB1, DCAF13, INO80,
KCNA5, DHX16, CCN1, SACK1B, PTPRR, BRICD5, ZNF133, EXT1, GAD1, NES, ATP2A1, ADGRG7, TRPA1, TSHZ3, SULT1C3, OR5M8, ZNF395, PTPRC, SH2D2A, TRIM59, SLC25A30, STOX1, ACOX2, SYCP3, SUSD4,
CREB3L1, CDK5RAP1, EXOC6B, IFT172, OR10H1, MUC19, HLA-DMB, CAMKV, TBC1D14, MUC6, NPR2, PPP1R21, GRIN2A, PLEKHS1, TRIM16, TNNI3K, APOBEC1, CNNM3, KIAA1671, PLEKHH1, EPHA5, DYNLT2, DCHS1, SLC12A4, TG,
ROR2, HLA-B, B4GALT6, TLR8, USP6, DMRTB1, CRIM1, ADNP2, IKZF1, NOBOX, CLIC6, TBC1D1, GIGYF2, UBP1, H1-6, GUCY2C, ANKRD55, ZNF573, SLC33A2, USP28, FAM110A, SLX4, ATP4A, TEP1, ZNF593,
PPFIA3, RABEP1, H2AC6, MMS22L, CCDC149, LILRB5, ZNF268, TMEM79, MAPK12, YIPF5, CDAN1, ADAM7, KLHL22, TRIP12, TGFBR2, ATF4, ACTL7B, CBS, PPP1R18, ZBED8L, SMG6, VPS13A, COL14A1, ARHGEF15, BFSP2,
GORASP2, SSX1, WNK1, NUP93, GRM8, TOP3A, SOX10, TMEM67, CCNP, VEPH1, FCGR3A, KCNS3, KIAA1755, TEX15, SPTBN2, AACS, MPO, XDH, PIGT, ITGA3, CSNK1E, MYC, ARHGAP44, EXOC2, GOLGA3,
ZNF462, MARCHF10, GRID2, PXDN, NSUN2, DLX5, VWA8, MCL1, THSD7B, DPPA3, FAT3, NOX4, TMTC4, CR2, FBLN7, CPS1, HIVEP3, TUBA8, EVI5, TMEM234, PCLO, KCNS2, AKR1C8, SUPV3L1, RGS7,
TOP3B, AHNAK2, PDE3A, CDC42BPG, HPS3, STARD9, FAM227A, SPP1, ZNF488, NR6A1, MTF2, ADGRV1, SLC17A3, SFSWAP, SGK1, CCDC141, EDC4, IFI44L, AP1B1, CLSPN, LHFPL7, RHPN2, H3C7, DSCAML1, NUP54,
PHF24, PIK3R5, KLHL36, ANGPTL6, MYSM1, TTLL6, DRC2, EEF2, PCDH15, GRK2, URAD, ING1, HGD, NPC1L1, INPP4A, ITGBL1, IRF8, SLC18A2, RGS3, LRCH2, CDC34, BACE1, SLC35A4, PCDHGB1, VWA5B1,
ACVRL1, DDX60L, KAT6B, TIAM2, TRDN, MEGF11, ZSWIM8, RYR2, SLC11A1, KDM4C, MIER1, ADPGK, EEPD1, SYNE2, MAF1, NLRP13, RXFP1, GATA1, HCN1, ATP9B, CCDC88B, GNAT1, ISLR, UBE2J1, NRXN3,
XRCC5, HOXA1, PLA2G7, EPHA6, ITGB5, DNAH7, ANKRD6, TNRC18, ZNF844, MCM2, DDX25, TRAPPC1, HLA-A, GSR, GPC6, ADGRB3, UPF3A, ACTR1B, DLC1, EDN3, KRT32, CYP4F11, TMEM151B, FAM153A, SEMA4G,
RNF212, ARHGEF11, MUC3A, COL4A6, LINGO4, ITIH3, PAX7, TGFBI, H2AC14, OLFML2B, MTAP, MCM8, TNPO1, USP30, CFAP45, SLC7A10, ITGA7, UCN, PKD2L1, RAET1E, DYNC1H1, TAF1B, CUX2, CD200R1, DPP6,
LRRC7, SLC44A2, COL4A5, CMTR2, BCL9, SCAF4, SPAM1, RASAL2, ETS1, AICDA, PTPDC1, ARHGAP45, GPR63, SEPTIN14, PRPSAP1, ZNF254, SEMA4A, DBX2, RPGRIP1L, ZNF829, PHOX2B, EP400, CEP192, RAET1L, SLC43A3,
CALD1, FAHD2B, IGSF3, CARM1, SLC22A14, PAQR8, AMIGO3, MUC16, MTFR1L, OR7G3, CHD9, PLA2G4D, NECTIN2, RPS6KA4, DLX4, FAM167A, CACNA2D3, PHC1, MYBPHL, VAC14, ETV5, CLMN, FNDC3A, BAX, ST3GAL3,
CLDN25, HK1, ANK2, HNRNPC, LTF, SHARPIN, SH3PXD2B, ZNF850, SERINC4, RBMS2, CAPN10, TIRAP, SCN3A
